# TMBIM6

Organism: Homo sapiens
Source: miEAA, NPInter mature

microRNAs (222):
hsa-miR-3121-3p, hsa-miR-33b-3p, hsa-miR-106a-3p, hsa-miR-514a-3p, hsa-miR-335-3p, hsa-miR-590-3p, hsa-miR-135b-3p, hsa-miR-19b-1-5p, hsa-miR-10a-3p, hsa-miR-3125, hsa-miR-3190-5p, hsa-miR-3141, hsa-miR-942-5p, hsa-miR-452-3p, hsa-miR-454-3p, hsa-miR-146a-3p, hsa-miR-544a, hsa-miR-609, hsa-miR-519e-3p, hsa-miR-548n, hsa-miR-1913, hsa-miR-548c-3p, hsa-miR-1260a, hsa-miR-3157-5p, hsa-miR-19a-3p,
hsa-miR-519b-3p, hsa-miR-362-5p, hsa-miR-142-3p, hsa-miR-1258, hsa-miR-450b-3p, hsa-miR-1296-5p, hsa-miR-486-3p, hsa-miR-186-3p, hsa-miR-10b-3p, hsa-miR-27b-3p, hsa-miR-616-3p, hsa-miR-1267, hsa-miR-130b-3p, hsa-miR-511-5p, hsa-miR-4286, hsa-miR-617, hsa-miR-520h, hsa-miR-548u, hsa-miR-144-3p, hsa-miR-501-3p, hsa-miR-509-3p, hsa-miR-646, hsa-miR-323a-3p, hsa-miR-548k, hsa-miR-520g-3p,
hsa-miR-134-5p, hsa-miR-1914-3p, hsa-miR-194-5p, hsa-miR-136-3p, hsa-miR-592, hsa-miR-7-1-3p, hsa-miR-219a-5p, hsa-miR-93-3p, hsa-miR-548h-5p, hsa-miR-524-3p, hsa-miR-3065-3p, hsa-miR-3122, hsa-miR-877-3p, hsa-miR-514b-3p, hsa-miR-15b-3p, hsa-miR-2861, hsa-miR-125b-1-3p, hsa-miR-432-3p, hsa-miR-548l, hsa-miR-532-3p, hsa-miR-635, hsa-miR-208a-3p, hsa-miR-548i, hsa-miR-2113, hsa-miR-500a-3p,
hsa-miR-423-5p, hsa-miR-513a-3p, hsa-miR-570-3p, hsa-miR-637, hsa-miR-128-3p, hsa-miR-562, hsa-miR-1304-5p, hsa-miR-3140-3p, hsa-miR-3160-3p, hsa-miR-20b-3p, hsa-miR-892c-3p, hsa-miR-106b-3p, hsa-miR-519a-3p, hsa-miR-380-3p, hsa-miR-27a-3p, hsa-miR-873-5p, hsa-miR-3154, hsa-miR-4293, hsa-miR-1193, hsa-miR-500b-5p, hsa-miR-449b-3p, hsa-miR-9-3p, hsa-miR-329-3p, hsa-miR-1298-5p, hsa-miR-4328,
hsa-miR-216a-3p, hsa-miR-331-3p, hsa-miR-2052, hsa-miR-559, hsa-miR-183-3p, hsa-miR-495-3p, hsa-miR-551b-3p, hsa-miR-181a-2-3p, hsa-miR-466, hsa-miR-17-3p, hsa-miR-129-2-3p, hsa-miR-324-3p, hsa-miR-504-5p, hsa-miR-3170, hsa-miR-4272, hsa-miR-526b-3p, hsa-miR-433-3p, hsa-miR-363-3p, hsa-miR-520d-3p, hsa-miR-515-3p, hsa-miR-548p, hsa-miR-548m, hsa-miR-2117, hsa-miR-1299, hsa-miR-101-3p,
hsa-miR-657, hsa-miR-659-3p, hsa-miR-578, hsa-miR-548v, hsa-miR-1257, hsa-miR-1252-5p, hsa-miR-1322, hsa-miR-629-3p, hsa-miR-708-3p, hsa-miR-4644, hsa-miR-125a-3p, hsa-miR-936, hsa-miR-545-3p, hsa-miR-3132, hsa-miR-497-3p, hsa-miR-1324, hsa-miR-548w, hsa-miR-6884-5p, hsa-miR-656-3p, hsa-miR-301a-3p, hsa-miR-19b-2-5p, hsa-miR-6835-3p, hsa-miR-641, hsa-miR-888-3p, hsa-miR-1303,
hsa-miR-193b-3p, hsa-miR-379-3p, hsa-miR-373-3p, hsa-miR-519d-3p, hsa-miR-548d-3p, hsa-miR-933, hsa-miR-650, hsa-miR-28-3p, hsa-miR-4307, hsa-miR-589-3p, hsa-miR-548t-5p, hsa-miR-577, hsa-miR-875-3p, hsa-miR-148a-3p, hsa-miR-4282, hsa-miR-3123, hsa-miR-154-3p, hsa-miR-138-2-3p, hsa-miR-642a-5p, hsa-miR-502-3p, hsa-miR-548j-5p, hsa-miR-499a-3p, hsa-miR-5688, hsa-miR-208b-3p, hsa-miR-96-3p,
hsa-miR-4283, hsa-miR-548a-5p, hsa-miR-302d-3p, hsa-miR-185-3p, hsa-miR-3681-3p, hsa-miR-889-3p, hsa-miR-4319, hsa-miR-607, hsa-miR-668-3p, hsa-miR-1287-5p, hsa-miR-1208, hsa-miR-1283, hsa-miR-591, hsa-miR-519c-3p, hsa-miR-383-5p, hsa-miR-608, hsa-miR-31-3p, hsa-miR-3185, hsa-miR-625-3p, hsa-miR-4676-3p, hsa-miR-548x-3p, hsa-miR-4306, hsa-miR-297, hsa-miR-508-3p, hsa-miR-3152-3p,
hsa-miR-3167, hsa-miR-182-3p, hsa-miR-20a-3p, hsa-miR-1271-5p, hsa-miR-1302, hsa-miR-202-3p, hsa-miR-302b-3p, hsa-miR-548b-3p, hsa-miR-6088, hsa-miR-4298, hsa-miR-1260b, hsa-miR-4257, hsa-miR-876-3p, hsa-miR-4261, hsa-miR-7-2-3p, hsa-miR-34a-3p, hsa-miR-362-3p, hsa-miR-3184-3p, hsa-miR-651-5p, hsa-miR-563, hsa-miR-3153, hsa-miR-485-3p
